Organism: Homo sapiens
Source: Enrichr library Rummagene kinases
Set type: gene sets mined from supplementary tables of open-access papers
Resource: https://rummagene.com/

Genes (52):
- ACHE (acetylcholinesterase (Yt blood group))
- ACTB (actin beta)
- ADAM17 (ADAM metallopeptidase domain 17)
- APLP1 (amyloid beta precursor like protein 1)
- ATF6 (activating transcription factor 6)
- BIRC8 (baculoviral IAP repeat containing 8)
- CALR (calreticulin)
- CANX (calnexin)
- CASP1 (caspase 1)
- CASP6 (caspase 6)
- CAV1 (caveolin 1)
- CBFB (core-binding factor subunit beta)
- CD99 (CD99 molecule (Xg blood group))
- CDC37 (cell division cycle 37, HSP90 cochaperone)
- CLU (clusterin)
- COL1A2 (collagen type I alpha 2 chain)
- CPEB1 (cytoplasmic polyadenylation element binding protein 1)
- CREB1 (cAMP responsive element binding protein 1)
- CREB3 (cAMP responsive element binding protein 3)
- CRYAB (crystallin alpha B)
- DDB1 (damage specific DNA binding protein 1)
- GTF2F2 (general transcription factor IIF subunit 2)
- HYOU1 (hypoxia up-regulated 1)
- ITGB5 (integrin subunit beta 5)
- LINGO1 (leucine rich repeat and Ig domain containing 1)
- MAP3K11 (mitogen-activated protein kinase kinase kinase 11)
- MAP3K5 (mitogen-activated protein kinase kinase kinase 5)
- MAPK10 (mitogen-activated protein kinase 10)
- MAPK8IP1 (mitogen-activated protein kinase 8 interacting protein 1)
- MME (membrane metalloendopeptidase)
- MYH9 (myosin heavy chain 9)
- NAE1 (NEDD8 activating enzyme E1 subunit 1)
- NCSTN (nicastrin)
- NFKB2 (nuclear factor kappa B subunit 2)
- NID1 (nidogen 1)
- PDIA4 (protein disulfide isomerase family A member 4)
- PLD1 (phospholipase D1)
- PPIA (peptidylprolyl isomerase A)
- PPIB (peptidylprolyl isomerase B)
- PRNP (prion protein (Kanno blood group))
- PSEN2 (presenilin 2)
- RANBP9 (RAN binding protein 9)
- RCN2 (reticulocalbin 2)
- RPN2 (ribophorin II)
- RTN4R (reticulon 4 receptor)
- SPTAN1 (spectrin alpha, non-erythrocytic 1)
- STX5 (syntaxin 5)
- TAF15 (TATA-box binding protein associated factor 15)
- TAF9 (TATA-box binding protein associated factor 9)
- TP53BP2 (tumor protein p53 binding protein 2)
- TTR (transthyretin)
- XIAP (X-linked inhibitor of apoptosis)

Gene list: PMC4384327-12859 2014 432 MOESM5 ESM.pdf-4-CSNK2A1 CSNK2A1
Study: PMC4384327
